Organism: Homo sapiens
Source: miEAA, GO Annotations indirect mature

microRNAs (234):
hsa-let-7a-5p, hsa-let-7b-5p, hsa-let-7c-5p, hsa-miR-1-3p, hsa-miR-1-5p, hsa-miR-106b-5p, hsa-miR-10b-3p, hsa-miR-1197, hsa-miR-122-5p, hsa-miR-1236-3p, hsa-miR-1237-3p, hsa-miR-124-3p, hsa-miR-1247-3p, hsa-miR-1250-3p, hsa-miR-1253, hsa-miR-125b-5p, hsa-miR-1277-5p, hsa-miR-128-3p, hsa-miR-1286, hsa-miR-1304-3p, hsa-miR-1305, hsa-miR-1306-5p, hsa-miR-1307-3p, hsa-miR-130a-3p, hsa-miR-130b-3p,
hsa-miR-133a-5p, hsa-miR-138-5p, hsa-miR-140-3p, hsa-miR-141-5p, hsa-miR-1468-3p, hsa-miR-148a-3p, hsa-miR-148b-3p, hsa-miR-152-3p, hsa-miR-153-5p, hsa-miR-1538, hsa-miR-155-5p, hsa-miR-16-5p, hsa-miR-17-5p, hsa-miR-181c-3p, hsa-miR-184, hsa-miR-185-5p, hsa-miR-18a-3p, hsa-miR-1908-5p, hsa-miR-1915-5p, hsa-miR-203b-3p, hsa-miR-20a-5p, hsa-miR-20b-5p, hsa-miR-2110, hsa-miR-212-5p, hsa-miR-216a-3p,
hsa-miR-218-1-3p, hsa-miR-218-5p, hsa-miR-219a-2-3p, hsa-miR-219b-3p, hsa-miR-2276-3p, hsa-miR-24-3p, hsa-miR-2682-3p, hsa-miR-26b-5p, hsa-miR-27a-3p, hsa-miR-27b-3p, hsa-miR-27b-5p, hsa-miR-296-5p, hsa-miR-301a-3p, hsa-miR-301b-3p, hsa-miR-3065-5p, hsa-miR-30a-5p, hsa-miR-30e-3p, hsa-miR-3116, hsa-miR-3124-3p, hsa-miR-3150a-3p, hsa-miR-3150b-3p, hsa-miR-3153, hsa-miR-3176, hsa-miR-3189-3p, hsa-miR-3191-3p,
hsa-miR-320a-3p, hsa-miR-329-3p, hsa-miR-335-5p, hsa-miR-3529-3p, hsa-miR-3529-5p, hsa-miR-361-5p, hsa-miR-3617-5p, hsa-miR-362-3p, hsa-miR-362-5p, hsa-miR-3663-5p, hsa-miR-3666, hsa-miR-3681-3p, hsa-miR-3689a-5p, hsa-miR-3689b-5p, hsa-miR-3689e, hsa-miR-3689f, hsa-miR-378a-5p, hsa-miR-379-5p, hsa-miR-3922-3p, hsa-miR-3941, hsa-miR-3942-3p, hsa-miR-409-3p, hsa-miR-423-3p, hsa-miR-4267, hsa-miR-4271,
hsa-miR-4284, hsa-miR-4295, hsa-miR-4302, hsa-miR-4306, hsa-miR-4424, hsa-miR-4451, hsa-miR-4469, hsa-miR-450a-2-3p, hsa-miR-4510, hsa-miR-451b, hsa-miR-4524a-3p, hsa-miR-454-3p, hsa-miR-455-3p, hsa-miR-4633-5p, hsa-miR-4635, hsa-miR-4638-5p, hsa-miR-4644, hsa-miR-4650-3p, hsa-miR-4671-3p, hsa-miR-4680-5p, hsa-miR-4689, hsa-miR-4695-3p, hsa-miR-4697-3p, hsa-miR-4704-3p, hsa-miR-4720-3p,
hsa-miR-4722-5p, hsa-miR-4725-3p, hsa-miR-4745-3p, hsa-miR-4755-3p, hsa-miR-4757-5p, hsa-miR-4772-3p, hsa-miR-4784, hsa-miR-4787-5p, hsa-miR-4797-5p, hsa-miR-4804-3p, hsa-miR-484, hsa-miR-485-3p, hsa-miR-491-3p, hsa-miR-5007-3p, hsa-miR-500a-5p, hsa-miR-500b-3p, hsa-miR-500b-5p, hsa-miR-502-5p, hsa-miR-5092, hsa-miR-5100, hsa-miR-512-3p, hsa-miR-516a-5p, hsa-miR-5196-3p, hsa-miR-519d-3p, hsa-miR-539-3p,
hsa-miR-539-5p, hsa-miR-548aj-5p, hsa-miR-548aw, hsa-miR-548f-5p, hsa-miR-548g-5p, hsa-miR-548m, hsa-miR-548x-5p, hsa-miR-5584-5p, hsa-miR-5680, hsa-miR-5692a, hsa-miR-5705, hsa-miR-572, hsa-miR-603, hsa-miR-6127, hsa-miR-6129, hsa-miR-6130, hsa-miR-6131, hsa-miR-6133, hsa-miR-627-3p, hsa-miR-629-5p, hsa-miR-636, hsa-miR-641, hsa-miR-6499-3p, hsa-miR-6511a-3p, hsa-miR-6511b-3p,
hsa-miR-6513-3p, hsa-miR-6516-5p, hsa-miR-653-5p, hsa-miR-659-3p, hsa-miR-661, hsa-miR-663a, hsa-miR-665, hsa-miR-6716-5p, hsa-miR-6724-5p, hsa-miR-6728-3p, hsa-miR-6731-5p, hsa-miR-6733-5p, hsa-miR-6736-3p, hsa-miR-6739-5p, hsa-miR-6741-3p, hsa-miR-6744-3p, hsa-miR-6749-3p, hsa-miR-6750-5p, hsa-miR-6758-5p, hsa-miR-676-5p, hsa-miR-6760-5p, hsa-miR-6763-5p, hsa-miR-6770-5p, hsa-miR-6773-5p, hsa-miR-6780b-5p,
hsa-miR-6781-3p, hsa-miR-6783-5p, hsa-miR-6787-3p, hsa-miR-6787-5p, hsa-miR-6807-5p, hsa-miR-6810-5p, hsa-miR-6817-3p, hsa-miR-6822-5p, hsa-miR-6840-3p, hsa-miR-6841-3p, hsa-miR-6844, hsa-miR-6856-5p, hsa-miR-6857-5p, hsa-miR-6858-5p, hsa-miR-6862-3p, hsa-miR-6868-3p, hsa-miR-6872-3p, hsa-miR-6873-5p, hsa-miR-6878-3p, hsa-miR-6888-5p, hsa-miR-6890-3p, hsa-miR-7-5p, hsa-miR-7158-3p, hsa-miR-744-5p, hsa-miR-8080,
hsa-miR-8085, hsa-miR-8485, hsa-miR-873-5p, hsa-miR-877-3p, hsa-miR-877-5p, hsa-miR-92a-3p, hsa-miR-92b-5p, hsa-miR-93-5p, hsa-miR-9500

microRNA set: peptide catabolic process (GO:0043171)
